Organism: Homo sapiens
Source: Enrichr library ARCHS4 TFs Coexp
Set type: genes whose expression correlates most with the named gene across public RNA-seq samples
Resource: http://amp.pharm.mssm.edu/archs4

Genes (299):
AC004985.12, AC006539.3, AC013429.5, AC073072.1, ACAP2, ADGRE4P, ADGRG5, AIF1, AK2, ALOX5, ALOX5AP, AMZ2P2, ANKRD13D, ANP32AP1, AOAH, AP5B1, APBB1IP, ARHGAP4, ARHGAP9, ARL6IP4, ARMH1, ARRDC1, ATP10D, ATP8B4, AZU1,
BAHCC1, BPI, BST1, BTK, C11orf21, C19orf38, C1QTNF4, C3orf86P, CACNA2D4, CALR, CAMP, CARD9, CAT, CCDC171, CCDC88B, CCL23, CCNA1, CD302, CD33, CD38, CEACAM4, CEACAM8, CEBPA, CEBPE, CEP63,
CFD, CFP, CH17-39B16.1, CLC, CLDN20, CLEC11A, CLEC12A, CLEC12B, CLMB, CNPY3, CNTRL, CNTROB, COL5A3, CORO7, CPA3, CTD-3092A11.1, CTD-3214H19.16, CTSG, CXCR4, CYBA, CYP4F12, DEFA1, DEFA1B, DEFA3, DEFA4,
DENND3, DGKZ, DIAPH2, DOCK2, DOK3, DPP9, EAF2, ELANE, ELF1, EMB, EPX, ERLIN1, FCHO1, FES, FLT3, FLYWCH1, FOSB, FUT4, GAPT, GATA2, GFI1, GLIPR2, GMIP, GNA15, GOLGA8J,
GOLGA8N, GRK2, GYPC, H1-10, HBB, HCLS1, HDC, HGF, HK3, HRH2, HSH2D, HTR1DP1, IL17RA, IL3RA, IL4, INPP5D, INSRR, IRAK3, ITGA2B, ITGA4, ITGAM, KBTBD11, KCNAB2, KCNE5, KLF4,
LAIR1, LGALS9, LIG1, LILRA2, LMO2, LPCAT2, LPO, LRCH4, LST1, LTB4R, LTF, LTK, LY86, LYL1, LYST, LYZ, MACROH2A1, MAN2B1, MAPK14, MAPKAPK3, MCEMP1, MCL1, MEF2D, MFSD1, MICAL1,
MIS18BP1, MMP8, MPO, MRTFA, MS4A3, MS4A4E, MS4A6A, MTDH, MYADM, MYB, MYO15B, MYO18A, MYO1F, MYO9B, NAPRT, NBEAL2, NCF4, NCKAP1L, NFE2, NOXA1, NPW, NRROS, NT5C, NTNG2, NUCB2,
OSBPL5, OSM, P2RX1, P2RY2, P2RY8, PADI4, PARVG, PDLIM1P4, PEAK3, PGLYRP1, PIK3R6, PIWIL4, PLAC8, PLBD1, PLCB2, PLEK, PLPPR3, PNP, PNPLA1, PPP1R27, PRAM1, PRG2, PRG3, PRKCD, PROK2,
PRRT4, PRSS57, PRTN3, PTK2B, PTPN6, PYCARD, RAB27A, RAB31, RAB32, RAB44, RAC2, RASGRP2, RASSF1, RCSD1, RELT, RETN, RFLNB, RFX8, RGCC, RGL4, RHEX, RHOG, RILPL2, RNASE6, RNF166,
RNF25, RP11-112N23.1, RP11-12A2.1, RP11-29O13.1, RP11-43D4.2, RP11-476B13.2, RP11-488L18.3, RP11-632K20.7, RP11-65N13.6, RP11-797H7.1, RPL39, RUNX1, RXFP2, S100A8, SAP25, SERPINB1, SERPINB10, SERPINB8, SF3A1, SHKBP1, SIGLEC12, SIRPB2, SLC17A9, SLC22A15, SLC22A16,
SLC22A4, SLC2A5, SLC38A10, SLC43A1, SLC75A1, SMURF2P1, SPI1, SPN, SPNS3, SRGN, STAG3L3, STING1, STX11, STX3, STXBP2, SYK, SYNE3, TASL, TBC1D19, TBXAS1, TCN1, TEDC1, TENT5A, TET2, TFEC,
TIFAB, TLCD3A, TNFSF13, TOP1MT, TP53I13, TPP1, TRABD, TRGC1, TRGJP1, TRPM2, TSPAN32, TSPO2, TSPOAP1, TTLL12, TUBGCP4, UNC13D, VAC14, VAMP8, VPS16, VSIR, VSTM1, YDJC, ZFYVE27, ZNF705EP

Gene set: RNASE2 human tf ARCHS4 coexpression
